Organism: Danio rerio
Source: Alliance of Genome Resources disease annotations
Evidence codes: IEA electronic annotation; TAS traceable author statement

Associated genes (14):
- cd68 (CD68 molecule): marker via orthology, IEA based on CD68 (Hsa)
- fas (Fas cell surface death receptor): implicated via orthology, IEA based on FAS (Hsa) | marker via orthology, IEA based on FAS (Hsa)
- foxp3a (forkhead box P3a): marker via orthology, IEA based on FOXP3 (Hsa)
- foxp3b (forkhead box P3b): marker via orthology, IEA based on FOXP3 (Hsa)
- il10 (interleukin 10): marker via orthology, IEA based on IL10 (Hsa)
- il6 (interleukin 6 (interferon, beta 2)): marker via orthology, IEA based on IL6 (Hsa)
- jak3 (Janus kinase 3 (a protein tyrosine kinase, leukocyte)): implicated via orthology, IEA based on JAK3 (Hsa)
- myb (MYB proto-oncogene, transcription factor): marker via orthology, IEA based on MYB (Hsa)
- notch1a (notch receptor 1a): implicated via orthology, IEA based on NOTCH1 (Hsa)
- notch1b (notch receptor 1b): implicated via orthology, IEA based on NOTCH1 (Hsa)
- si:ch211-241b2.5 (si:ch211-241b2.5): marker via orthology, IEA based on CD274 (Hsa)
- tal2: implicated via orthology, IEA based on TAL2 (Hsa)
- tlx1 (T cell leukemia homeobox 1): implicated via orthology, IEA based on TLX1 (Hsa)
- tp53 (tumor protein p53): implicated, TAS (zdf1) PMID:35504924

Disease: adult T-cell leukemia/lymphoma
A T-cell acute leukemia that results in abnormal increase of lymphocytes, derives from T-cells, has material basis in human T-cell leukemia virus type 1 (Deltaretrovirus priTlym1), which is transmitted by sexual contact, transmitted by contaminated needles used by intravenous-drug users, and transmitted by breast feeding. The infection results in formation of skin lesions.
Identifier: DOID:0050523
Synonyms: acute T-cell leukemia lymphoma, HTLV I associated; adult T-cell leukemia; Adult T-cell leukemia/lymphoma (HTLV-1 positive); adult T-cell leukemia-lymphomas; adult T-cell leukemias; ATLL
Parent terms: is a T-cell acute lymphoblastic leukemia; is a viral infectious disease
